Organism: Mus musculus
Source: Alliance of Genome Resources curated wild-type expression
Aspect: anatomical structure

Genes expressed here (2):
- Dnmt1 (DNA methyltransferase 1): (TS28, RNA in situ)
- Kdm1a (lysine (K)-specific demethylase 1A): (TS28, RNA in situ)

Structure: nerve of prostatic urethra
Identifier: EMAPA:32279
Parent terms: part of prostatic urethra
